Organism: Rattus norvegicus
Source: Rat Genome Database disease ontology annotations
Evidence codes: ISO sequence orthology

Genes annotated directly (1):
- Sel1l (SEL1L adaptor subunit of SYVN1 ubiquitin ligase): ISO from ClinVar; ISO from OMIM

Disease: progressive ataxia absent speech neurodevelopmental disorder with poor growth and dysmorphic facies
A syndrome characterized by dysmorphic facies, delayed motor development with ataxic or spastic gait, impaired intellectual development with absent speech, and poor overall growth, including microcephaly and short stature,  that has material basis in homozygous mutation in the SEL1L gene on chromosome 14q31.
Identifier: DOID:0070813
Synonyms: NEDGSAF
Parent terms: is a autosomal recessive disease; is a syndrome; is a Facies; is a Ataxia; is a speech disorder
